Relations of Homo sapiens SLC52A3 in curated interaction databases, through Pathway Commons

SLC52A3 interacts with ATXN3 (IntAct) [PMID 32814053]; DNM2 (IntAct) [PMID 32814053]; TOP3B (BioGRID) [PMID 35748872]; TOR1A (IntAct) [PMID 32814053].